Global brain atrophy
Homo sapiens, DisGeNET, all sources

UMLS: C0241816
Class: Pathologic Function

Score 0.1 to 0.3 (41):
TPP1, CSTB, CYB5A, TIMM8A, CYB5R3, FUS, NDUFB8, NDUFS2, PRNP, PSAP, SON, SURF1, VCP, RNF113A, PLA2G6, ST3GAL5, SQSTM1, HERC2, AIMP1, KIAA0586, SCO2, PUF60, PMPCA, TARDBP, RAB3GAP2,
TXN2, NDUFAF3, TBK1, ACTL6B, PNPO, TDP1, SMG9, ALG9, ALG13, L2HGDH, PANK2, GFM1, WDR81, C9orf72, UNC80, CHCHD10
